Phenotype: abnormal corpus callosum morphology
Species: Mus musculus
Database: Mouse Genome Informatics, Mammalian Phenotype annotations of single-gene genotypes
Description: any structural anomaly of a thick bundle of nerve fibers comprising a commissural plate connecting the two cerebral hemispheres; it consists of contralateral axon projections that provides communications between the right and left cerebral hemispheres
Identifier: MP:0000780
Parent terms: is a abnormal dorsal telencephalic commissure morphology; is a abnormal cerebral hemisphere morphology
Child terms with annotated genes: absent corpus callosum (36); abnormal corpus callosum size (56)

Genes whose perturbation gives this phenotype (67):
- Slc33a1 (solute carrier family 33 (acetyl-CoA transporter), member 1): Slc33a1<tm1.1Lpu>/Slc33a1<+> PMID:24828632
- Dclk1 (doublecortin-like kinase 1): Dclk1<tm1.1Jgg>/Dclk1<+> PMID:16387639; Dclk1<tm1.1Jgg>/Dclk1<tm1.1Jgg> PMID:16387639
- Galc (galactosylceramidase): Galc<twi-5J>/Galc<twi-5J> PMID:23620143
- Lynx1 (Ly6/neurotoxin 1): Lynx1<tm1Htz>/Lynx1<tm1Htz> PMID:16950157
- Gatad2b (GATA zinc finger domain containing 2B): Gatad2b<tm1a(EUCOMM)Hmgu>/Gatad2b<tm1a(EUCOMM)Hmgu> PMID:38238293; Gatad2b<tm1a(EUCOMM)Hmgu>/Gatad2b<+> PMID:38238293
- Csf1r (colony stimulating factor 1 receptor): Csf1r<tm1Ers>/Csf1r<+> PMID:25497733
- Tsku (tsukushi, small leucine rich proteoglycan): Tsku<tm1Koth>/Tsku<tm1Koth> PMID:21055390
- Tcf4 (transcription factor 4): Tcf4<tm1a(EUCOMM)Wtsi>/Tcf4<+> PMID:29588831
- Shtn1 (shootin 1): Shtn1<tm1Nngk>/Shtn1<tm1Nngk> PMID:30082022
- Zdhhc13 (zinc finger, DHHC domain containing 13): Zdhhc13<Gt(AC0492)Wtsi>/Zdhhc13<Gt(AC0492)Wtsi> PMID:23077216
- Slc12a6 (solute carrier family 12, member 6): Slc12a6<tm1.1Garo>/Slc12a6<tm1.1Garo> PMID:22423107
- Clcn2 (chloride channel, voltage-sensitive 2): Clcn2<tm1Tjj>/Clcn2<tm1Tjj> PMID:17567819
- Vax1 (ventral anterior homeobox 1): Vax1<tm1Pgr>/Vax1<tm1Pgr> PMID:10601036
- Mbp (myelin basic protein): Mbp<jve>/Mbp<jve> PMID:25708149
- Trappc9 (trafficking protein particle complex 9): Trappc9<em1Xyli>/Trappc9<em1Xyli> PMID:33208359
- Arfgef1 (ARF guanine nucleotide exchange factor 1): Arfgef1<Gt(CSH465)Byg>/Arfgef1<Gt(CSH465)Byg> PMID:28414797
- Mid1 (midline 1): Mid1<tm1Aash>/Mid1<tm1Aash> PMID:24194544
- Marcks (myristoylated alanine rich protein kinase C substrate): Marcks<tm1Pjb>/Marcks<tm1Pjb> PMID:7862670
- Tmem67 (transmembrane protein 67): Tmem67<tm1Dgen>/Tmem67<tm1Dgen> PMID:23283079
- Cntnap2 (contactin associated protein-like 2): Cntnap2<tm1Pele>/Cntnap2<tm1Pele> PMID:21962519
- Arx (aristaless related homeobox): Arx<tm1Kki>/Y PMID:12379852
- Zfp423 (zinc finger protein 423): Zfp423<tm1Reed>/Zfp423<tm1Reed> PMID:17524391
- Rab18 (RAB18, member RAS oncogene family): Rab18<m1Hongc>/Rab18<m1Hongc> PMID:25779931
- Bmi1 (Bmi1 proto-oncogene, polycomb ring finger): Bmi1<tm1Brn>/Bmi1<tm1Brn> PMID:7926765
- Klf7 (Kruppel-like transcription factor 7 (ubiquitous)): Klf7<tm1Rmz>/Klf7<tm1Rmz> PMID:15964824
- Srrm4 (serine/arginine repetitive matrix 4): Srrm4<tm1b(EUCOMM)Wtsi>/Srrm4<tm1b(EUCOMM)Wtsi> PMID:25838543
- Abi2 (abl interactor 2): Abi2<tm1Pen>/Abi2<tm1Pen> PMID:15572692
- Mapk8ip3 (mitogen-activated protein kinase 8 interacting protein 3): Mapk8ip3<tm1Plhn>/Mapk8ip3<tm1Plhn> PMID:15572149
- Man2c1 (mannosidase, alpha, class 2C, member 1): Man2c1<tm1.1Tbec>/Man2c1<tm1.1Tbec> PMID:24550399
- Nr2f1 (nuclear receptor subfamily 2, group F, member 1): Nr2f1<tm1Mist>/Nr2f1<tm1Mist> PMID:17021036
- Pfdn1 (prefoldin 1): Pfdn1<Gt(GTR1.3)1Rul>/Pfdn1<Gt(GTR1.3)1Rul> PMID:18566413
- Filip1 (filamin A interacting protein 1): Filip1<tm1Msat>/Filip1<tm1Msat> PMID:26655467
- Napa (N-ethylmaleimide sensitive fusion protein attachment protein alpha): Napa<hyh>/Napa<hyh> PMID:2364541
- Hesx1 (homeobox gene expressed in ES cells): Hesx1<tm3Jpmb>/Hesx1<tm3Jpmb> PMID:19093031
- Sox3 (SRY (sex determining region Y)-box 3): Sox3<tm1Rlb>/Sox3<tm1Rlb> PMID:14981518; Sox3<tm1Rlb>/Y PMID:14981518
- Dhcr7 (7-dehydrocholesterol reductase): Dhcr7<tm1Fdp>/Dhcr7<tm2Fdp> PMID:16446309
- Pah (phenylalanine hydroxylase): Pah<em1Skym>/Pah<em1Skym> PMID:33790381
- Hspa5 (heat shock protein family A (Hsp70) member 5): Hspa5<baffled>/Hspa5<baffled> PMID:22821687
- Cd81 (CD81 antigen): Cd81<tm1Lvy>/Cd81<tm1Lvy> PMID:12357429
- Msi1 (musashi RNA-binding protein 1): Msi1<tm1Okn>/Msi1<tm1Okn> PMID:12407178
- Itsn1 (intersectin 1 (SH3 domain protein 1A)): Itsn1<Gt(pT1ATGBetageo)1Ruiz>/Itsn1<Gt(pT1ATGBetageo)1Ruiz> PMID:23447614
- Slc1a4 (solute carrier family 1 (glutamate/neutral amino acid transporter), member 4): Slc1a4<em2Tmg>/Slc1a4<em2Tmg> PMID:37642681
- Hsf1 (heat shock factor 1): Hsf1<tm1Ijb>/Hsf1<tm1Ijb> PMID:15183515
- Tubb3 (tubulin, beta 3 class III): Tubb3<tm1.1Ece>/Tubb3<tm1.1Ece> PMID:20074521
- Nrp1 (neuropilin 1): Nrp1<tm1Ddg>/Nrp1<tm1Ddg> PMID:12852851
- Ireb2 (iron responsive element binding protein 2): Ireb2<tm1.1Eal>/Ireb2<tm1.1Eal> PMID:24896637
- Slc17a5 (solute carrier family 17 (anion/sugar transporter), member 5): Slc17a5<tm1Lex>/Slc17a5<tm1Lex> PMID:20007460
- Chd7 (chromodomain helicase DNA binding protein 7): Chd7<Whi>/Chd7<+> PMID:36232804; Chd7<Coa1>/Chd7<+> PMID:22658483; Chd7<tm2a(EUCOMM)Wtsi>/Chd7<+> PMID:36232804
- Robo1 (roundabout guidance receptor 1): Robo1<tm1.1Ljr>/Robo1<tm1.1Ljr> PMID:16690755
- Vangl2 (VANGL planar cell polarity 2): Vangl2<Lp>/Vangl2<+> PMID:4230658
- Emx1 (empty spiracles homeobox 1): Emx1<tm1Jlr>/Emx1<+> PMID:8812118
- Spock3 (sparc/osteonectin, cwcv and kazal-like domains proteoglycan 3): Spock3<Tg(lacZ)78-8Tyama>/Spock3<Tg(lacZ)78-8Tyama> PMID:25138526
- Efnb1 (ephrin B1): Efnb1<tm1.1Sor>/Efnb1<tm1.1Sor> PMID:19515977; Efnb1<tm3.2Sor>/Y PMID:19515977; Efnb1<tm3.2Sor>/Efnb1<tm3.2Sor> PMID:19515977; 1 more
- Map1b (microtubule-associated protein 1B): Map1b<Gt(IRESBetageo)2Pgr>/Map1b<Gt(IRESBetageo)2Pgr> PMID:11085878
- Nfia (nuclear factor I/A): Nfia<tm1Rmg>/Nfia<tm1Rmg> PMID:12514217
- Canx (calnexin): Canx<Gt(KST286)Byg>/Canx<Gt(KST286)Byg> PMID:20400506
- Nos2 (nitric oxide synthase 2, inducible): Nos2<tm1Lau>/Nos2<tm1Lau> PMID:11751989
- Carm1 (coactivator-associated arginine methyltransferase 1): Carm1<m9Bei>/Carm1<m9Bei> PMID:23968836
- Marchf7 (membrane associated ring-CH-type finger 7): Marchf7<Gt(ROSABetageo)1Summ>/Marchf7<Gt(ROSABetageo)1Summ> PMID:15670816
- Npas3 (neuronal PAS domain protein 3): Npas3<tm1Ewb>/Npas3<tm1Ewb> PMID:16190882
- Tert (telomerase reverse transcriptase): Tert<tm2.1Rdp>/Tert<tm2.1Rdp> PMID:21113150
- hy1 (hydrocephalus 1): hy1/hy1
- Nfib (nuclear factor I/B): Nfib<tm1Rmg>/Nfib<+> PMID:15632069
- Nfix (nuclear factor I/X): Nfix<tm1Aes>/Nfix<tm1Aes> PMID:17353270; Nfix<tm1Aes>/Nfix<+> PMID:17353270; Nfix<tm1.1Rmg>/Nfix<tm1.1Rmg> PMID:18477394
- Dscam (DS cell adhesion molecule): Dscam<del17>/Dscam<del17> PMID:21904980
- Ube3b (ubiquitin protein ligase E3B): Ube3b<tm1a(EUCOMM)Hmgu>/Ube3b<tm1a(EUCOMM)Hmgu> PMID:30808755
- Fgfr2 (fibroblast growth factor receptor 2): Fgfr2<tm2Ewj>/Fgfr2<+> PMID:20077479

Further genes annotated to more specific terms (67):
ac, Aff3, Akt3, Ank2, Ap4e1, App, Arhgap35, Arhgap5, Arid1b, Atr, Bhlhe22, Cables1, Casp9, Cdk5r1, ckr, Clip2, Ctnnb1, Cul3, Dcc, Dfb, Draxin, Eif4h, Eml1, Emx2, Enah,
Fezf2, Foxc1, Fyn, Fzd3, Gfap, Gli3, Hfe, Iqsec2, Itpr3, Kcnq2, Kdm4b, Kif3b, Kptn, Lrp2, Map3k12, Marcksl1, Mast1, Mycbp2, Myt1l, Nipbl, Npc1, Ntn1, Pdzd8, Plaa, Ppm1l,
Prdm8, Pycr2, Rpgrip1l, Sox2, Suz12, Svbp, Thoc2, tmgc6, tmm, Trim67, Trim9, Tubb2b, Ulk4, Usp14, Wasf1, Zdhhc9, Zic2
